Organism: Rattus norvegicus
Source: miEAA, miRWalk Diseases mature

microRNAs (2):
rno-miR-92b-3p, rno-miR-25-3p

microRNA set: Hyperglycemia
